zinc ion binding
Homo sapiens, Harmonizome dataset GO Molecular Function Annotations 2015

Interacting selectively and non-covalently with zinc (Zn) ions. (Gene Ontology, GO_0008270)

Link: http://amigo.geneontology.org/amigo/term/GO:0008270
Set type: molecular function

Genes (1168):
MT1G, TRIM26, ZNF24, ARIH2, RNF217, DTNB, DCTD, ISL1, TRIM16, ZFAND2B, APOBEC3B, PHF11, ADAMTS3, PHF1, GCH1, TADA2B, ZNF675, ZDHHC2, TRIM40, UTRN, XIAP, VAT1, RLIM, TRIM7, MDM4,
ADH1C, CA6, USP45, AMZ1, CPD, WBP4, GLI2, RORC, PRKCA, FANCL, CLIP1, BRPF1, S100A13, POLE, TRIM71, CPB1, RNF224, YY1, RANBP2, ZSWIM1, LIMS2, CA2, ADAMTSL3, ZNRF1, MMP12,
ADAM22, MT1B, ALPI, ZMAT5, PDLIM5, JADE1, APOBEC3F, TRIM39, CPA6, EP300, TRIM47, BBOX1, VPS41, NEIL3, PDZRN3, ZEB1, PHF13, TRIM48, KPNB1, TRIM62, ADAM17, CBLC, ANPEP, ZDHHC9, RNF14,
ZDHHC14, AGFG2, ZNF331, ZNF92, BARD1, ACAP1, CSRP3, RGN, AGBL1, RNF113B, NSMCE1, MARCHF11, TRIM23, MMP17, RBBP6, RP9, AGAP9, PJA1, ZC3HC1, PEX10, ING4, RNF31, ADAM19, ADAM8, MTA3,
ZMAT1, ERI2, MMP10, MARCHF3, RNF6, HAGH, RIGI, OBI1, PML, RNF20, PTER, ADA2, MEX3C, MIB2, TRIM74, ZMAT4, MTR, POLR2L, TRIM66, LIMK1, TRIM72, QPCT, UNKL, ZFAND4, KMT2C,
SHANK3, ADAM2, ZNF91, RC3H1, RAG1, PDLIM4, SH3RF1, SOD1, ADAMDEC1, CRYZ, CHMP1A, KDM4B, KMT2E, RNF187, ZDHHC18, ADAM7, RNFT1, SHARPIN, AGBL5, NR1D2, ADAM15, TRIM49B, SUPT4H1, TRIM55, TRIM5,
MARCHF1, RBM4, SF3A2, PYGO1, MBD1, ARAP1, MEX3B, TRIM54, RNF43, ING1, RNF181, CALR, ARFGAP2, PRKN, USP49, ING2, MARCHF5, ZZZ3, CYLD, ZSWIM2, USP22, TCF20, S100A7, ADAM29, SHPRH,
XRN2, FHL1, ADAM10, TRIM77, GDA, EHMT1, TTF2, TAF15, ADAMTS15, USP51, MAP3K1, HIF1AN, NEURL1B, PHRF1, TTC3, MMP19, ZCCHC17, BHMT2, KMT2D, EHMT2, ZMIZ2, CSRP1, RNF38, RNF125, S100A8,
TRIM50, ADAMTS9, RNF186, TLL1, CHD5, DNAJC21, TET1, MMP7, AGAP5, LHX1, RNF207, NSD2, ALKBH8, ADAMTS14, GTF2B, TRIM36, RNF26, P2RX1, ZRANB3, ST18, RNF19A, ZPR1, BAZ2A, TRIM37, ZNF2,
MEFV, TRIM2, PHF2, RNF166, RNF222, POLR2I, ZDHHC22, RCHY1, P2RX4, AEBP1, APOBEC3H, LDB3, NR1H2, SIRT6, MYT1, LMO1, CPA2, SNRPC, GATA1, PTGR1, AGAP6, BRCA1, TRIM17, ZSWIM5, RNF126,
RNF122, ZNF622, LHX3, MUL1, JADE3, PCGF6, LMO7, SRSF7, NR2C1, PCGF2, DPF3, CTCF, ZCCHC9, HRG, RNF216, MMP20, PDXK, MEP1A, ING5, ADAMTS16, MID2, ITGB1BP2, CA13, P2RX7, ZCCHC10,
TAB2, RNF146, RNF121, ZDHHC12, LIMD2, PHEX, RNF175, PGLYRP4, TRAF1, TRIM51, ZNF257, MARCHF10, PHC2, TRAIP, TMEM163, KNG1, UBR7, MYLIP, ZKSCAN5, LIMA1, SEC24B, RARA, NAPEPLD, TRIM8, KAT6A,
TIMM13, ADAM32, PARP1, ADAMTS10, MSRB1, UHRF1, MICALL1, L3MBTL1, TCF19, POLR2K, CHD4, GATA2, TRIM49C, LVRN, TRHDE, S100A12, SKI, TRIM11, PXN, THRB, AGAP3, VDR, DPF1, SIRT2, CRYZL1,
MMP13, MATR3, PRICKLE3, ADAMTS8, TRIM44, BRAP, MMP3, DTX3, RBCK1, ZCCHC18, FBXO43, MLLT10, ZDHHC21, TNP2, NEIL1, TRIM64B, TRIM68, RNF130, NR2E1, UNK, PRKCG, KMT2A, MSRB3, TUT7, MAN2B1,
ODR4, NANOS3, DPYS, TRAF3, USP16, PIAS2, ZDHHC15, SUV39H2, DBF4B, RNF40, ADAMTS19, MEP1B, L3MBTL4, GATAD2B, ABLIM2, TOPORS, MORC2, S100B, CCNB1IP1, SETMAR, RNF112, NEURL3, GLO1, KDM4A, RNF44,
RAI1, RNF169, BLVRA, VPS29, PPARD, ADAM18, ADAM9, PRICKLE1, RNF133, BIRC3, ZNRF3, RABIF, PHF21A, DZANK1, RNF139, CXXC5, MMP25, RNF212, NR4A2, TRIM56, DPP3, THRA, USP5, MAN2C1, MMP21,
RNF212B, RNF24, CHURC1-FNTB, SYVN1, FBXO40, TRAF7, MMP8, SF1, PTGR3, ZSWIM3, MT1M, SHH, PDZRN4, LHX9, USP3, MICAL2, UBR2, RXRG, TK1, RBM10, MMP11, RBM5, IDE, ZDHHC23, ADH5,
NRAP, RNF215, ZFHX2, DYTN, RERE, GFI1, ADAMTSL1, ZCCHC12, PDLIM2, AGTPBP1, ZFR2, ZFPL1, TEX13A, SQSTM1, TLL2, RNF135, FBLIM1, RNF113A, SORD, UBR3, NR4A3, RAG2, PAPPA, RNF7, RNF123,
RBX1, PHF20, PHF7, DNAJC24, NR5A2, RNF32, SMAD3, NBR1, LMX1A, BMP1, TRIM33, TRIM41, APOBEC3G, CA3, PHF3, ENPP2, MMP26, RNF128, ESRRB, PGLYRP1, AFG3L2, ADAMTS6, SCAF11, SLU7, NR4A1,
BFAR, AJUBA, ADAMTS17, PNKD, TRIM73, APEX2, TADA2A, MARCHF2, PRICKLE4, ZCCHC14, SREK1IP1, RNF2, BAZ1B, BRD1, CXXC1, PNMA3, GALT, PCGF1, TRIM60, RNF151, ZDHHC16, PEX12, SIAH2, ANKIB1, BRF2,
CA12, UBOX5, NUP153, RBM4B, RNF157, ZNF276, ZDHHC19, RSPRY1, TRIM3, NR3C1, SETDB1, DCST1, KDM2A, LMX1B, DZIP3, LHX4, JADE2, ZDHHC7, ZDHHC5, ZNF205, MID1, TAF2, MARCHF4, TUT4, ZMYM3,
XAF1, LIMCH1, LHX8, TRIM29, AIRE, LHX6, MNAT1, NR1H4, DTX2, EEA1, VAT1L, CPXM2, NR5A1, MICAL1, LIMK2, RNF138, PGLYRP3, TRIM43, MSRB2, YAF2, ZFHX3, TRAF5, ARK2C, ENPP1, CA5B,
CHFR, L3MBTL2, NR3C2, BRPF3, SH3RF2, CPN1, GATAD1, MLLT6, ALB, ALAD, DDX41, SIRT5, MARCHF8, NOAZFP, CPZ, DMD, PHF23, LMO4, RFPL4AL1, CDA, TRIM34, RNPEPL1, PDLIM3, ZMAT3, IFIH1,
ZMYND8, PHF20L1, PHF8, ADAP1, ZNF195, ASAP1, TET2, RNF25, ESR1, RTL4, ZRANB2, ADAM12, PHF21B, CA7, WDFY1, LANCL1, ZNF185, TRIM25, TCEA1, UBR1, SPG7, FHL2, ZGLP1, MT1A, PTPN1,
MMP23B, FAM90A1, RFWD3, ZDBF2, TAF3, ACE2, GRIN2A, TNKS, CPA4, ZCCHC13, ADAMTSL5, RNF8, ERAP2, BAZ2B, ADH6, NEIL2, TRIM38, PGLYRP2, ZNF318, LMCD1, ADAM20, PCGF5, ADAMTS1, ZMIZ1, TRIM58,
KDM7A, MMP15, ESRRA, ZNF326, MARCHF9, LIN28A, ZSWIM7, MYNN, TRIM6, ZIM2, TRIM59, SP140L, AGAP11, PTGR2, PDLIM1, DRP2, PIAS3, SEC23B, PHC3, AOC1, GRIN2B, TRIM15, ZRANB1, CPSF4, ZDHHC13,
TRIM67, PEG10, RNF39, DNMT1, FASN, PGGT1B, BKGD, ARHGEF2, ASAP3, LHX2, FHL3, ZNF117, RARG, PGR, CGRRF1, RPS29, ADAM28, MORC3, RNF208, RFPL4B, CALB1, LNX1, FBXO30, POLR1A, ZCRB1,
DHX58, ZMAT2, DTNA, USP13, RNF148, ADH1B, ADA, RNF114, ADAMTS20, MMP14, USP33, ADAMTS18, ADH1A, RNPEP, CBLB, RARB, SLC11A2, MECR, ARFGAP3, ZNF282, MYCBP2, VPS8, ADAMTS13, KMT2B, NANOS2,
RBSN, ZFPM2, CAD, AARS2, LIN28B, ZMYM5, ZSWIM6, IGHMBP2, NHLRC1, ZCCHC8, ZDHHC8, ZNF84, TRIM6-TRIM34, CHD3, MEX3D, CUL9, MIB1, GATA6, ZNF638, BPTF, RECQL4, TRIM22, MTF2, KDM5A, POLR3A,
HDAC6, RORA, SETDB2, KDM5D, DHH, CRIP2, FUS, ZNF207, NR2E3, ZNRF4, MMP28, NR2F1, EWSR1, GIT1, ESR2, NFX1, LNX2, CPXM1, ZNF208, LIMD1, COP1, DTX3L, CSRP2, ZNF407, SF3A3,
ARAP3, MAN2B2, HNF4A, FHL5, HDAC4, NSD1, LPXN, RNF152, ZCWPW2, ZFYVE1, LONRF3, ATRX, MMP1, ACR, AGAP1, TRIM14, NANOS1, CREBBP, PRDM2, TP53I3, ZNF3, POLR1H, RNF10, ZYX, ESRRG,
ACAP2, ZSWIM4, ZNF385B, NR1I2, RFPL4A, QTRT2, KAT7, ZFAND5, SH3RF3, NR2C2, ARIH1, CHORDC1, TRIM31, MMP2, RNF150, ZNF212, ADAMTS5, GATA3, RNF220, TRIM64, BRF1, DTX1, CA9, ZFP37, RXRA,
ZCCHC24, CPA3, SLC30A8, P2RX2, KDM5C, CPA1, SEC24C, PHF10, SP140, AICDA, ZNF253, ISL2, TGFB1I1, HERC2, HHIP, ZDHHC1, VPS11, SIRT4, RNF145, TRAF6, KLF4, MME, ZFYVE19, TRIM21, NEURL1,
KCMF1, RBM20, MARCHF6, ZSWIM8, PDLIM7, MYRIP, RFPL2, AGBL4, RNF214, ZFHX4, SP110, CRIP3, ADAT3, PAPPA2, APOBEC3C, MSL2, MT2A, TRIM13, COMMD3-BMI1, MDM2, MTA1, USP39, RNF149, MKRN2, TRIP4,
RNF111, SMAP2, S100A6, RNF144B, RNF141, ZCCHC7, NR1D1, ADAM11, CRIP1, DBF4, THAP11, CPO, ZACN, PRDM4, ZNF93, TIMM8B, NPLOC4, RNF167, CIZ1, LMO3, INTS12, RNF170, MGRN1, ZMYM2, ZDHHC4,
RFPL1, PHF6, BSPRY, LHX5, NSMCE2, GATA5, PPARG, AARS1, ZFAND1, SOD3, RNF4, APOBEC2, ARFGAP1, ZNRF2, HLTF, ZNF385A, ABLIM3, RABGGTA, RNFT2, ENPEP, RNF185, ADAMTSL2, RABGGTB, LASP1, CPE,
KLF7, ZFR, CA4, NR1H3, S100A3, FBXO11, ZDHHC11, ARAP2, ACE, CNBP, FBXL19, TIMM10, ASAP2, S100A9, ZBBX, LNPEP, ADAM30, NR1I3, KDM2B, TRIM10, SLC30A5, SIAH1, DTX4, ZNF146, PHC1,
PHF19, QPCTL, MT1F, TRIM9, GATA4, LPP, RASSF1, ZNF214, ZDHHC24, ZNF22, ACAP3, PHF12, NSD3, ZNF385D, TRIM69, RSF1, TRPS1, MT1H, ANAPC11, PJA2, MMP9, ZMYM4, MAN2A2, OTUD7B, RFPL3,
G2E3, RNF213, ADAP2, CCS, CBLL2, RNF41, ZFAND6, UBR5, MKRN3, RNF223, CPM, NR6A1, THAP1, TRAF2, CA5A, MT1X, RC3H2, RNF182, SAMHD1, ERAP1, KDM4C, RNF5, ADAM23, PYGO2, SEC24D,
GCM1, MT1E, ZFAND2A, AGAP2, MMP16, OTUD7A, TRIM24, MMEL1, TRIM65, USP20, LIMS1, TRIM27, MPI, PRKCB, DEF8, TRIML1, RNF34, TAB3, ING3, S100A5, ASTL, ZDHHC20, MEX3A, ZCCHC4, ZDHHC6,
APOBEC1, TRIM32, PIAS1, KDM5B, WT1, GATAD2A, ZNF34, MBTD1, ZNF90, UPF1, ZGRF1, RNF13, ADH7, RNF11, RNF19B, APIP, TRIM28, PPARA, CHURC1, RNF17, ZMYM1, CNOT4, TRIM43B, ZZEF1, DIDO1,
TP53, ASH1L, RTL3, RUFY1, ZCCHC3, RYBP, CAPN15, TRIP6, ZMYND11, NPEPPS, SEC23A, MORC4, BIRC7, AMFR, POLR3K, RXRB, ADAM21, RLF, ZNF184, PCGF3, TRIM35, LMO2, ABLIM1, TCEA2, ZCWPW1,
SEC24A, ADH4, AR, SIRT3, BHMT, ZFTRAF1, MICAL3, TRIM52, USP44, MKRN1, DNLZ, ADAMTS4, SUV39H1, LTN1, ZFAND3, KDM1B, NR2F6, ATXN7L3, RNF168, RING1, MYO9B, GIT2, ADAM33, ADAMTS12, DPF2,
AGBL2, TOP3A, SYTL4, DNPEP, MICALL2, AGAP4, TRIM61, TRIM45, RAPSN, MMP27, CA8, ALPP, SCEL, ZCCHC2, ZDHHC3, RPS27, PAPLN, SNCA, CA1, KAT6B, ZDHHC11B, LONRF1, WTIP, TRAF4, CPB2,
MMP24, ADAT2, MARCHF7, RPH3A, ZDHHC17, MYT1L, APOBEC4, ADAMTS7, ZNF346, ZNF75D, LONRF2, BIRC8, UHRF2, MAN2A1, TNFAIP3, LRSAM1, ADAMTS2, PHF14, MORC1, PEX2, ZBTB32, TRIM49, ZMYM6, PAM, SMAP1,
CDADC1, BAZ1A, AOPEP, TRIM42, DPEP1, RNF180, AKAP8, CPA5, CD4, UBR4, AGFG1, LTA4H, TIMM9, RFFL, MTA2, ZNF8, RABGEF1, CBLL1, TRIM63, RNF115, RNF144A, PRICKLE2, RNF183, LIG3, TCEA3,
TRIM46, ZNF598, MT3, CBL, TRIM4, AMZ2, RAD18, RNF103, PIAS4, TES, DUSP12, RTN4IP1, AGAP7P, AGBL3, NR2F2, BIRC2, HNF4G, NFXL1
